mmu00480 Glutathione metabolism
Mus musculus, miEAA, miRWalk Pathways mature

microRNAs (11):
mmu-miR-136-5p mmu-miR-340-5p mmu-miR-378a-3p mmu-miR-26a-5p mmu-miR-34b-5p mmu-miR-223-3p mmu-miR-9-5p mmu-miR-124-3p mmu-miR-96-5p mmu-miR-27a-3p mmu-miR-122-5p
